GO term: 1-phosphatidylinositol-3-kinase regulator activity
Species: Caenorhabditis elegans
Database: Gene Ontology annotations
Description: Modulates the activity of the enzyme 1-phosphatidylinositol-3-kinase activity.
Identifier: GO:0046935
Synonyms: 1-phosphatidylinositol 3-kinase regulator activity
Parent terms: is a kinase regulator activity
Aspect: molecular function
Evidence codes: IBA biological aspect of ancestor

Genes annotated directly (1):
- aap-1 (SH2 domain-containing protein): enables, IBA
